# establishment of neuroblast polarity

Organism: Homo sapiens
Source: Gene Ontology annotations
Aspect: biological process
Evidence codes: IMP mutant phenotype; ISS sequence or structural similarity

The specification and formation of the apicobasal polarity of a neuroblast cell, a progenitor of the central nervous system.

Genes annotated directly (3):
- DOCK7 (dedicator of cytokinesis 7): involved in, IMP PMID:16982419
- FGF13 (fibroblast growth factor 13): involved in, ISS
- RAB10 (RAB10, member RAS oncogene family): involved in, ISS

Identifier: GO:0045200
Synonyms: establishment of neuroblast cell polarity
Parent terms: is a establishment of cell polarity; is a establishment or maintenance of neuroblast polarity
